Organism: Homo sapiens
Source: Gene Ontology annotations
Aspect: molecular function
Evidence codes: IMP mutant phenotype

Genes annotated directly (1):
- XRCC1 (X-ray repair cross complementing 1): enables, IMP PMID:28002403

Further genes annotated to more specific terms (9):
- BLM (BLM RecQ like helicase)
- MSH2 (mutS homolog 2)
- MSH6 (mutS homolog 6)
- MUTYH (mutY DNA glycosylase)
- OGG1 (8-oxoguanine DNA glycosylase)
- POT1 (protection of telomeres 1)
- RECQL4 (RecQ like helicase 4)
- RPS3 (ribosomal protein S3)
- WRN (WRN RecQ like helicase)

GO term: oxidized DNA binding
Binding to a DNA region containing an oxidized residue.
Identifier: GO:0032356
Synonyms: oxidised DNA binding
Parent terms: is a damaged DNA binding
Child terms with annotated genes: oxidized purine DNA binding (9); oxidized pyrimidine DNA binding (1)
